# osteoclast differentiation

Organism: Sus scrofa
Source: Gene Ontology annotations
Aspect: biological process
Evidence codes: IBA biological aspect of ancestor; IEA electronic annotation

The process in which a relatively unspecialized monocyte acquires the specialized features of an osteoclast. An osteoclast is a specialized phagocytic cell associated with the absorption and removal of the mineralized matrix of bone tissue.

Genes annotated directly (6):
- CSF1 (colony stimulating factor 1): involved in, IBA; IEA
- CSF1R (colony stimulating factor 1 receptor): involved in, IBA; IEA
- EFNA2 (ephrin A2): involved in, IBA; IEA
- OSCAR (osteoclast associated Ig-like receptor): involved in, IBA
- OSTM1 (osteoclastogenesis associated transmembrane protein 1): involved in, IBA
- SBNO2 (strawberry notch homolog 2): involved in, IBA

Genes annotated directly: involved in, IEA (17):
BMP2, CCN4, DCSTAMP, EPHA2, FARP2, GAB2, GLO1, GPR183, IREB2, ITGB1, SNX10, TF, TFRC, TNFRSF11A, TNFSF11, TRAF6, TYROBP

Further genes annotated to more specific terms (5):
CD81 OCSTAMP P2RX5 SH3PXD2A TCTA

Identifier: GO:0030316
Synonyms: osteoclast cell differentiation
Parent terms: is a myeloid leukocyte differentiation
Child terms with annotated genes: osteoclast development (1); multinuclear osteoclast differentiation (6)
